Organism: Homo sapiens
Source: ChEA3, Enrichr query co-occurrence library
Content: the 300 genes that most often appear with the factor in gene lists submitted for enrichment analysis

Co-occurring genes (299):
BHLHE40, PERP, AURKB, GRHL3, TINAGL1, CDKN1A, FOS, LYPD3, PPL, CSTB, PTP4A3, TRIM29, CLDN1, NECTIN4, DSP, NCOA3, REXO2, KLF5, EGR1, DDIT4, VSIG2, GRHL1, KLF4, PKP1, LY6D,
CXCL10, FGFR1, GDF15, FZR1, BTG2, TACSTD2, KRT17, FGFBP1, KRT23, SLPI, HOOK2, TGM1, OVOL1, EHF, IRF6, S100A11P1, LGALSL, KRT5, ELF3, CLDN4, DSC2, SOX9, NDRG1, KRT80, HSPB1,
KRT15, MRTFA, FGFR3, RAB25, PRSS8, GJB2, IL1RN, SERPINB5, EPHA2, CA2, HOOK1, AQP3, CPA4, RHOV, MAFB, CRABP2, GATA3, S100A8, AHNAK, FXYD3, SGK1, ID1, FABP5P1, DUSP12, CLIC3,
CCND1, GATD3, CLCA2, RRM2, ALDH3B2, LRIG1, SDC1, LOXL2, NUPR1, LAD1, KRT19, PXDN, DHRS3, KRT14, LCN2, S100A9, TMPRSS4, PRKCSH, CELSR1, HOPX, PCDHB16, MPZL2, ANXA1, SLURP1, TGFBI,
JUP, LAMC2, SPRR1A, ABCA12, EDN1, LAMB3, ALDH3A1, NOTCH1, SERPINE2, GPNMB, CHEK2, CEBPA, IGFBP3, FADS1, MKI67, SULF2, HECA, HSPB8, AHNAK2, ESRP1, GPRC5A, DMKN, CYP1B1, ATF3, DLEC1,
EMP1, PRDM1, CRYAB, COBL, PRR15L, EFNA1, DUSP6, FGFR2, LGALS3, SULT2B1, ST6GALNAC2, BIRC5, FANCA, CCN2, TXNIP, ANO1, ZFP36, ID2, TNFSF10, NOTCH3, SCEL, RIPK4, BCL11A, GPX2, MYB,
TMEM40, BLNK, MAL2, HYAL1, EGLN3, CDH15, KRT16, CALML3, PBK, EPHX1, DSC3, SLC2A1, SERPINB2, SERPINB8, DUSP5, CD55, ALDH1A3, CXXC1, TMEM45B, GPX3, PLK2, SPINK5, ABLIM1, CPM, SOAT2,
TFAP2C, HHAT, TIMP3, CSTA, C3, TMEM79, SBSN, VSNL1, GJB6, PPP1R3C, MLF2, DSG3, PLPPR3, FBXO32, GADD45B, SDC4, CASZ1, KRT8, PMAIP1, TFAP2A, RGS16, H19, TOP2A, PGF, CCN1,
JUN, PTGES, THBS1, ABCA1, SCNN1A, POF1B, TK1, PLEK2, NPRL3, IGFBP5, MYC, WNT4, ID3, GRHL2, CEBPD, CD44, DDR2, TNFAIP3, FOXC1, EPAS1, ANGPTL4, TNC, EVPL, NIPAL4, CXCL14,
COL17A1, GRB7, ITGB4, TUFT1, FLNB, BMP7, KIT, TNS4, PTGS2, CDKN2B, TPD52L1, EGR3, FMO4, GGT6, KLF6, ABCC3, LRATD1, JAG1, KLK10, GJA1, LGALS12, CENPF, ATP1B1, FOXQ1, IER3,
SLC7A5, ERBB3, ENC1, ADRB2, CA12, BNIPL, NPNT, ADM, ZFP36L1, NAV2, PROM2, PDK4, EGFR, BBOX1, DDIT4L, PDZK1IP1, JUNB, SOCS3, ASS1, IL20RB, PTPRF, AKR1B10, GADD45G, IVL, PKP3,
COL4A1, ACP3, EPCAM, KRT7, FN1, SOX2, TMEM154, ST14, ZBTB16, ABTB3, CP, CGN, FAT2, FOSL2, EPN3, COL1A1, FST, SPINT1, SPRR1B, CDC20, ADAMTSL4, PRNP, THBD, ADH7

Transcription factor: ZNF750 (zinc finger protein 750)
